# Squamous cell carcinoma tongue

Organism: Homo sapiens
Source: miEAA, MNDR precursor

microRNAs (5):
- hsa-mir-21
- hsa-mir-26a-1
- hsa-mir-24-1
- hsa-mir-24-2
- hsa-mir-25
